# floor plate neural tube

Organism: Danio rerio
Source: FishEnrichr library Phenotype GeneRIF Predicted zscore
Set type: genes predicted for the term from their co-expression with genes already linked to it

Genes (70):
sec31a, gpc4, foxa2, akt2, fzd7a, cers2b, entpd5a, mgp, shha, rasl11b, cxadr, panx1a, gspt1l, ajuba, ccn2a, racgap1, wnt5b, pard6gb, nrarpa, greb1, nucleolin, arf1, chrd, met, lamb1a,
csad, aspm, amotl2a, leg1.1, ror2, fzd7b, lfng, tbxta, plxnb2a.1, foxa3, vangl2, frem1b, nusap1, dlc, abcc6a, sulf1, net1, smo, shbg, egf, tnpo2a, lft1, ephb4b, lama1, sdc2,
shhb, mespbb, dld, krt8, efnb2b, apoc1, top2a, mttp, slc2a10, fzd8a, fgfr1a, ctnna1, gata6, alcamb, f10, nog1, plod1a, cemip2, igf2bp1, yap1
